Organism: Candida albicans SC5314
Source: Gene Ontology annotations
Aspect: molecular function
Evidence codes: IBA biological aspect of ancestor

Genes annotated directly (1):
- PGI1: enables, IBA

GO term: glucose-6-phosphate isomerase activity
Catalysis of the reaction: alpha-D-glucose 6-phosphate = beta-D-fructose 6-phosphate.
Identifier: GO:0004347
Parent terms: is a intramolecular oxidoreductase activity, interconverting aldoses and ketoses
